Organism: Danio rerio
Source: Gene Ontology annotations
Aspect: biological process
Evidence codes: IMP mutant phenotype

Genes annotated directly (1):
- pard3ab (par-3 family cell polarity regulator alpha, b): acts upstream of or within, IMP PMID:25130183

GO term: contact inhibition
The series of events in which information about the density of cells in a population is received by direct cell-cell contact and is converted into a molecular signal, resulting in the cessation of cell growth or proliferation.
Identifier: GO:0060242
Parent terms: is a detection of cell density
